mitochondrial complex I deficiency, nuclear type 39
Homo sapiens, GenCC gene-disease validity submissions

Identifier: MONDO:0859320

Genes (1):
- NDUFB7 (NADH:ubiquinone oxidoreductase subunit B7): limited (autosomal recessive, G2P) PMID:33502047; moderate (autosomal recessive, PanelApp Australia) PMID:27626371 PMID:33502047
